# MP:0011334 abnormal nephrogenic zone morphology

Organism: Mus musculus
Source: Enrichr library MGI Mammalian Phenotype 2017
Set type: genes associated with a phenotype

Genes (9):
Bicc1, Bmp4, Foxd1, Pax2, Pbx1, Ptgs2, Slit2, Spry1, Vegfa
